# peptidyl-tyrosine modification

Organism: Homo sapiens
Source: Harmonizome dataset GO Biological Process Annotations 2025
Set type: biological process
Association: gene-biological process associations from curated gene annotations
Measurement: association by literature curation

The modification of peptidyl-tyrosine. (Gene Ontology, GO_0018212)

Genes (47):
ABI2, ABI3, ABL1, ABL2, BLK, BTK, CSF1R, DDR2, DYRK1A, EFEMP1, EGFR, EPHA1, EPHA3, EPHA4, EPHB2, ERBB2, ERBB4, FER, FES, FGFR1, FGFR2, FGFR4, FGR, FLT1, FLT3,
FLT4, FYN, HCK, INSR, KDR, LCK, LYN, NTRK1, PDGFB, PDGFRA, PDGFRB, PKDCC, PTK2, PTK2B, PTPN6, RELN, SRC, SRMS, SYK, TPST2, TTBK1, ZAP70

Link: http://amigo.geneontology.org/amigo/term/GO:0018212
